Organism: Homo sapiens
Source: singleCellBase
Tissue: Hair

Markers, PMID 31676413 (3):
- COL17A1 (collagen type XVII alpha 1 chain)
- KRT15 (keratin 15)
- KRT5 (keratin 5)

Cell type: Basal cells, Hair
Papers: Defining transcriptional signatures of Human hair follicle cell states
